Gene set: HEC108 ENDOMETRIUM
Species: Homo sapiens
Database: Enrichr library Cancer Cell Line Encyclopedia
Set type: genes highly expressed in a cancer cell line relative to other lines
Resource: https://portals.broadinstitute.org/ccle/home

Genes (153):
AACSP1, AFF1, ANKRD1, ANKRD2, ASIC4, BCO1, C3orf22, C5, C8orf34, CACNA1D, CATSPERG, CBLN1, CCDC198, CCDC62, CDH16, CFAP47, CFAP70, CLDN2, CNNM2, COL11A2, COL20A1, COL26A1, CRYBB3, CYP3A7, DCDC2,
DHRS2, DKKL1, DNAH12, DNAJB13, DOCK3, EDN2, EFCAB13, EMX1, FAM9B, FBXO15, FCSK, FLJ30679, FLJ35024, FLJ44342, FOXJ1, FRAS1, FTCD, GALNS, GARIN1B, HKDC1, HOGA1, HRK, HSPB2, KCNJ16, KCNQ2,
KCNT1, KIF12, KISS1, KLHDC7A, KLHL36, LCN12, LHX1, LINC00113, LINC00472, LIPC, LOC100132735, LOC100505498, LOC100505536, LOC100505601, LOC100505650, LOC100506124, LOC100507106, LOC100507114, LOC100507218, LOC100507288, LOC100507338, LOC100507487, LOC100507511, LOC255130, LOC440028,
LRRN4, LSMEM1, LYG1, LYRM9, MACROD2, MAJIN, MARVELD3, MEGF8, MGAT5B, MIOX, MLXIPL, MMP11, MSH4, NBAS, NEU2, NEURL3, NFAT5, NMBR, NPTXR, NTN5, OBSCN, ODAD1, PADI3, PAX2, PAX8,
PDE6A, PHYHD1, PKD1L2, POFUT3, PPARGC1A, PPME1, PREX2, PRRT1, PSG3, PTH2R, PTPRJ, RAB17, RIC8B, RIPOR3, RNF215, ROBO3, SCTR, SEMA3G, SHISA9, SIRPG, SLC12A5, SLC13A3, SLC22A2, SLC23A1, SLC25A30,
SLC35F6, SLC6A16, SLC7A7, SLCO6A1, SMTNL2, SNAPC1, SPATA9, TAF1C, TEX41, TLL2, TMEM37, TMEM86A, TREML1, TSC22D2, TTTY12, TUBA4B, UGT1A6, VSTM1, WDR27, XK, ZFP2, ZMAT1, ZNF385B, ZNF556, ZNF563,
ZNF596, ZNF674, ZXDA
